GO term: adenylate cyclase-activating G protein-coupled receptor signaling pathway
Species: Canis lupus familiaris
Database: Gene Ontology annotations
Description: A G protein-coupled receptor signaling pathway in which the signal is transmitted via the activation of adenylyl cyclase activity which results in an increase in the intracellular concentration of cyclic AMP (cAMP). This pathway is negatively regulated by phosphodiesterase, which cleaves cAMP and terminates the signaling.
Identifier: GO:0007189
Synonyms: adenylate cyclase-activating GPCR signaling pathway; G protein signaling, adenylate cyclase activating pathway; G protein signaling, adenylyl cyclase activating pathway; G protein signalling, adenylate cyclase activating pathway; G protein signalling, adenylyl cyclase activating pathway; G-protein signaling, adenylate cyclase activating pathway
Parent terms: is a adenylate cyclase-modulating G protein-coupled receptor signaling pathway
Child terms with annotated genes: adenylate cyclase-activating dopamine receptor signaling pathway (6); adenylate cyclase-activating serotonin receptor signaling pathway (2); ligand-independent adenylate cyclase-activating G protein-coupled receptor signaling pathway (2); adenylate cyclase-activating G protein-coupled bile acid receptor signaling pathway (1); adenylate cyclase-activating adrenergic receptor signaling pathway (23)
Aspect: biological process
Evidence codes: IBA biological aspect of ancestor; IDA direct assay; IEA electronic annotation; ISS sequence or structural similarity

Genes annotated directly (14):
- ADCY5 (adenylate cyclase 5): involved in, IBA; IEA; ISS
- ADCY6 (adenylate cyclase 6): involved in, IBA; IEA; ISS
- AVPR2 (arginine vasopressin receptor 2): involved in, IEA; ISS
- CALCA (calcitonin related polypeptide alpha): involved in, IEA; IBA
- CXCL10 (C-X-C motif chemokine ligand 10): involved in, ISS; IEA
- GNAS (GNAS complex locus): involved in, ISS
- GPR119 (G protein-coupled receptor 119): involved in, IEA; IBA
- PRKACA (protein kinase cAMP-activated catalytic subunit alpha): involved in, IEA; IBA
- PTH1R (parathyroid hormone 1 receptor): involved in, ISS; IBA; IEA
- SCT (secretin): involved in, IEA; ISS
- TACR1 (tachykinin receptor 1): involved in, ISS; IEA
- TACR2 (tachykinin receptor 2): involved in, ISS
- TSHR (thyroid stimulating hormone receptor): involved in, IEA; ISS; IBA
- VIP (vasoactive intestinal peptide): involved in, IDA PMID:9603988; IEA

Genes annotated directly: involved in, IEA (58):
- A0A8I3NGL1
- ABCA1 (ATP binding cassette subfamily A member 1)
- ADCYAP1 (adenylate cyclase activating polypeptide 1)
- ADGRB1 (adhesion G protein-coupled receptor B1)
- ADGRB3 (adhesion G protein-coupled receptor B3)
- ADGRD1 (adhesion G protein-coupled receptor D1)
- ADGRE1 (adhesion G protein-coupled receptor E1)
- ADGRE2 (adhesion G protein-coupled receptor E2)
- ADGRE3 (adhesion G protein-coupled receptor E3)
- ADGRE5 (adhesion G protein-coupled receptor E5)
- ADGRF1 (adhesion G protein-coupled receptor F1)
- ADGRF5 (adhesion G protein-coupled receptor F5)
- ADGRG1 (adhesion G protein-coupled receptor G1)
- ADGRG2 (adhesion G protein-coupled receptor G2)
- ADGRG3 (adhesion G protein-coupled receptor G3)
- ADGRG4 (adhesion G protein-coupled receptor G4)
- ADGRG5 (adhesion G protein-coupled receptor G5)
- ADGRL1 (adhesion G protein-coupled receptor L1)
- ADGRL2 (adhesion G protein-coupled receptor L2)
- ADGRL3 (adhesion G protein-coupled receptor L3)
- ADGRL4 (adhesion G protein-coupled receptor L4)
- ADRB1 (adrenoceptor beta 1)
- ADRB2 (adrenoceptor beta 2)
- ADRB3 (adrenoceptor beta 3)
- CRSP-4 (calcitonin receptor-stimulating peptide 4)
- CXCL11 (C-X-C motif chemokine ligand 11)
- DGKQ (diacylglycerol kinase theta)
- DRD1 (dopamine receptor D1)
- DRD5 (dopamine receptor D5)
- EMR4 (EGF-like module containing, mucin-like, hormone receptor-like sequence 4)
- FFAR4 (free fatty acid receptor 4)
- FSHR (follicle stimulating hormone receptor)
- GCG (glucagon)
- GHRH (growth hormone releasing hormone)
- GIP (gastric inhibitory polypeptide)
- GIPR (gastric inhibitory polypeptide receptor)
- GLP1R (glucagon like peptide 1 receptor)
- GPER1 (G protein-coupled estrogen receptor 1)
- GPHB5 (glycoprotein hormone subunit beta 5)
- GPR157 (G protein-coupled receptor 157)
- GPR4 (G protein-coupled receptor 4)
- GPR62 (G protein-coupled receptor 62)
- GPR65 (G protein-coupled receptor 65)
- GPR68 (G protein-coupled receptor 68)
- LGR4 (leucine rich repeat containing G protein-coupled receptor 4)
- LGR5 (leucine rich repeat containing G protein-coupled receptor 5)
- LGR6 (leucine rich repeat containing G protein-coupled receptor 6)
- LOC484897 (adhesion G protein-coupled receptor E2-like)
- OPN4 (opsin 4)
- OR51E2 (olfactory receptor family 51 subfamily E member 2)
- OR6A2 (olfactory receptor family 6 subfamily A member 2)
- PTGER2 (prostaglandin E receptor 2)
- PTGER4 (prostaglandin E receptor 4)
- PTGFR (prostaglandin F receptor)
- RAMP1 (receptor activity modifying protein 1)
- RAP1A (RAP1A, member of RAS oncogene family)
- SCTR (secretin receptor)
- TAAR5 (trace amine associated receptor 5)

Genes annotated directly: involved in, IBA; IEA (40):
ADGRF2, TMEM116, CRSP-3, CALCB, ADCY9, ADCY3, RXFP2, GHRHR, TBXA2R, ADORA2B, ADCY1, ADCY7, GPR26, UCN3, ADM5, ADM2, ADGRF4, PTGER3, ADCY8, CRHR1, CRSP-2, ADGRG6, GCGR, RXFP1, GNAQ,
ADGRF3, PTGER1, ADORA2A, CALCRL, GNA13, PRKAR1A, LHCGR, MC5R, PTGIR, ADCY2, MC4R, CALCR, MC3R, ADCY4, ADM

Genes annotated directly: involved in, IBA (21):
GPR12, MC2R, PTH, PRKAR1B, S1PR3, CNR2, MC1R, S1PR4, LOC119868797, LPAR3, LPAR1, S1PR1, S1PR2, PRKAR2A, PRKX, LPAR2, S1PR5, GPR6, GPR3, PTHLH, GAL

Further genes annotated to more specific terms (20):
- A0A8I3NAA7
- ADRA1A (adrenoceptor alpha 1A)
- ADRA1B (adrenoceptor alpha 1B)
- ADRA1D (adrenoceptor alpha 1D)
- ADRA2A (adrenoceptor alpha 2A)
- DRD3 (dopamine receptor D3)
- GNAL (G protein subunit alpha L)
- GPBAR1 (G protein-coupled bile acid receptor 1)
- GPR101 (G protein-coupled receptor 101)
- GPR61 (G protein-coupled receptor 61)
- HTR1A (5-hydroxytryptamine receptor 1A)
- HTR1B (5-hydroxytryptamine receptor 1B)
- HTR1D (5-hydroxytryptamine receptor 1D)
- HTR1E (5-hydroxytryptamine receptor 1E)
- HTR1F (5-hydroxytryptamine receptor 1F)
- HTR4 (5-hydroxytryptamine receptor 4)
- HTR5A (5-hydroxytryptamine receptor 5A)
- HTR7 (5-hydroxytryptamine receptor 7)
- LOC106560021 (5-hydroxytryptamine receptor 5B-like)
- RAPGEF2 (Rap guanine nucleotide exchange factor 2)
